LYL1 (LYL1 basic helix-loop-helix family member)
Homo sapiens, ChEA3 tissue library, adipose

Content: genes co-expressed with the factor in samples of this tissue

Co-expressed genes (300):
BCAM, EGFL7, KANK3, SIGIRR, PALM, KIF26A, MAP3K11, RASIP1, TINAGL1, TRIM47, SOD3, NHERF2, ARHGAP4, AVPR2, CFD, FCGRT, SCARF1, SPSB3, INF2, CLDN5, TNFRSF14, RNPEPL1, TLE2, SOX18, CRIP2,
DDAH2, NPDC1, PNPLA2, ZNF358, NPEPL1, LIPE, ARRDC1, JAG2, USF2, VEGFB, SH2D3C, CPLX1, NOXA1, VWA1, ACBD4, AGPAT2, SPNS2, UNC93B1, ARHGAP45, CROCC, TMC6, COL18A1, PACS2, ADM5, SLC2A4RG,
MUM1, TNK2, ID1, GJA4, GPX1, EXD3, GSDMD, AC255361.1, EGLN2, GIMAP1-GIMAP5, TYMP, ABHD17A, MARCHF2, SLC12A7, TNFSF12, PRR14, CLEC3B, C1QTNF4, SAP25, LFNG, RAB11B, INPP5E, RARRES2, DGKZ, LRP5,
TNFRSF18, CST3, PRSS36, GRK2, UCKL1, H1-10, TMEM259, WNT11, ABTB1, LTBP4, SDR39U1, MMP28, SH3GLB2, MYO15B, YPEL3, ARHGAP27, HSPA12B, SH2B1, PLAC9, LZTS2, ARHGEF1, PKN3, ARHGEF40, TRIM8, DAB2IP,
LIMS2, ZBTB46, PLEKHG5, TAF1C, SLC2A8, CYBA, CIMAP1B, TBC1D17, SYNGR2, RGS11, EML3, CRIP1, PTP4A3, CLEC14A, KLF2, PARP10, CDKN1C, LGI4, TMEM204, HSPB2-C11orf52, PIM3, TPSB2, C2CD4C, GDPD5, TLE5,
LRP3, ZMIZ2, MOB2, TSPAN4, PLVAP, DPP7, CORO7, PNPLA7, AKAP17A, CCM2L, ASCL2, POLR2E, KIFC2, ENGASE, CDC37, ZFTRAF1, PNMA8B, TRIP10, DOCK6, EXOC3L1, HSF4, RENBP, GPX4, NRROS, ASPNAT,
CHRD, GLI4, MCOLN1, GAS2L1, CYGB, DECR2, RXRA, DGAT1, MAN2C1, ZDHHC8, SSBP4, PRKD2, PPP1R12C, TFEB, RHOT2, GIGYF1, CDK10, STK40, LOC440461, GPR146, CD14, MED15, BOK, C16orf86, ESAM,
ADAMTS10, TBCD, GET4, MTMR9LP, SNRNP70, PLA2G6, ARL8A, CASKIN2, ADIRF, TRARG1, DCAF15, JUP, NEIL1, SYCE1L, TESK1, RGL2, LENG8, FRS3, IRX6, ADRA2A, FADS3, FOXS1, ITPK1, TNS2, AVP,
FLOT1, HAPLN2, GTPBP6, RNF208, MYH14, LAMA5, GHDC, TEPSIN, JUND, CYBC1, MTA1, CPNE2, HOOK2, GNPTG, INO80E, FBXW4, NOTCH1, TCF15, PRR5, LILRB5, HDAC10, RALY, NBEAL2, CTIF, GRAMD4,
ICAM2, CTBP1, PNKP, SIN3B, MAF1, ZBTB7B, EGFL8, PLA2G4B, LZTR1, SIPA1, RHOXF1, ULK1, C1orf159, RALGDS, KIFC3, ZNF219, MBD6, SNCG, SIVA1, MAP3K6, RBP4, WASH3P, RAMP2, CHADL, HLA-F,
FAM229A, TSPAN15, VSIR, XRCC3, DUS1L, FES, ANXA11, ALDH16A1, CCS, SF3A2, ARHGAP33, B3GALT4, REXO1, TMEM175, ZNF276, PKN1, TUBGCP6, EPOR, VPS28, GSC, RFNG, CDK11B, PDGFB, HIP1R, IGFLR1,
TAMALIN, GATA3, TRIR, SSH3, FAM193B, WRAP73, OCEL1, MRPL41, LRCH4, SEMA6B, C1QC, LIME1, ZNF865, RILP, FHIP2B, PHYKPL, SEMA3B, WASH6P, GAK, TYK2, PYROXD2, EXOC3L2, SELENOW, SYVN1, TRPM2
